Signature: StemCell_Harris08_490genes
Species: Homo sapiens
Database: GeneSigDB
Description: Supplementary Table 4a. Ingenuity networks generated by 345 genes over-expressed in cancer SP (using q-value 0.05 and 1.5 log2 fold change 
Tissue: Stem Cell
Study organism: Human
Platform: affy_Mouse430_2
Source paper: PMID 19074870, SuppTable4a1

Genes (398):
NFE2L2, DECR1, SNAP25, FBXO7, BGN, NR1H2, NRP2, MLANA, TIMP2, CAPN3, SNCA, ADAM28, CARD6, PRKAR1A, MMP10, ACLY, UNC5C, TDRD7, SGCD, DAP, GPRASP1, MYO1C, IRF5, IFI35, PAK3,
COL2A1, APP, CRYL1, GRIA4, SMAD7, HLA-A, VDR, USF2, ADAM10, TERT, TROAP, FXYD5, TPD52, FGF2, GSN, CASP3, CD200R1, ACSL1, PCYT1A, UGDH, CLDN11, HEY2, GRIA1, PTPA, EFNA1,
EMP3, S100A6, RET, G6PD, TGM2, FMOD, HES1, SNCB, CHI3L1, IL3, HERPUD1, TNC, P4HA2, ENO3, POU4F1, M6PR, DKK3, GRIP1, COL6A2, FLT1, NRG2, EHD3, IFNG, TUBB3, FOXP3,
MMP17, FOXD1, CTF1, TNS2, CRK, TCFL5, XPO1, DYSF, STARD13, SOX10, CYP3A4, ARFGAP3, SLIT2, MYO5A, SLC1A1, PPP2R2B, CYP3A7, SIX1, PF4, ERBB2, CTNNB1, ROBO1, PPP2CB, COL6A3, BIRC5,
ADAM17, TP53, CLDN2, CYP2J2, FGF1, CCND3, PTGER4, MYH10, ATP1A2, TPD52L1, FLOT2, AKT1, CSNK1E, RAB3C, PPP2R5B, TFPI, F2R, SIM1, COL11A2, PPFIBP1, FOS, ROCK1, C1QL1, ADAM12, ELL,
FBLN1, GIT1, TIMP3, SH3GL3, FREM2, COL15A1, CD2, TAGLN, PRKCA, CAPN6, NKX2-2, ANKH, IL1B, NANOG, CTSK, CDKN2A, HOXA2, IRF6, AP1S2, COL6A1, CCNA1, ABLIM3, SERPINA3, S100B, NUP214,
CASP4, JUN, PCSK2, ACVRL1, DDC, WASF1, SGCB, SERPIND1, PALM2AKAP2, LGALS2, UGT8, AFP, HMGB2, STAT5A, SLC12A2, WNT5A, PRKACA, MAP2K6, IL7R, MMP16, MAPK13, KRT8, ADAM9, BAG1, KLK3,
WWP2, ODZ3, APOE, COL11A1, POU5F1, EGF, ETV4, PLCD1, KRT18, FGFR3, COL4A2, RARG, MMP1, GDF2, ENPP1, DOK2, BYSL, PPP2CA, CPM, CRABP2, SYTL2, KRAS, HS3ST1, CHST6, GRIP2,
GRB7, MMP3, CXCL14, NFYB, DGKA, GNAO1, SNAI2, CYFIP2, FYN, FOXA3, GP1BB, NCOA5, NR4A1, ASPN, E2F1, CTSG, CD82, ARRB1, DRD2, PAX3, CAV2, ADIPOQ, KDR, FOXM1, DAG1,
GLI1, CSPG4, SGCA, ANXA6, AXL, DOK1, GPNMB, RHOA, THRB, TIMP1, RIPK2, SCN1B, GJB1, IL4, STUB1, COL9A1, CDH11, MUC2, PLXNB3, DRD1, MMP14, HOXA10, S100A1, PPP2R2C, MET,
ADAMTS5, STX4, COL9A2, P2RX7, CALD1, PKD1, CCN4, COLQ, MAPK11, MAP4K4, CEBPA, MMP12, EPHA4, KCNK1, CDC42, HRAS, SYT4, SEMA3D, DOCK9, HAS2, FRZB, WASL, IAPP, SLIT3, TRADD,
SEMA3E, PLAG1, FXYD1, SYT9, FOXC2, AP2B1, CD1D, HHIP, ANXA1, PKN1, CNMD, PRKG2, SPI1, RAB4B, CLDN1, MBP, ADRA2A, NRP1, WNK4, RARA, NXT1, TGFB1, EPHB1, PHLDA3, HSPA1B,
SEMA3A, MBTPS1, SCG5, CAPG, CDKN1A, PRELP, ALDOA, LAMA4, STARD8, MST1, TRO, CPXM2, CAV1, PROC, SREBF1, FABP5, UCP2, MICAL1, DHRS3, IL15, GJB2, ACHE, NXF3, PDGFRA, FDPS,
GP1BA, ANKS1B, ADRB3, ARHGEF6, RACGAP1, STK10, PPP2R2A, NDRG2, MCAM, RLBP1, GP5, MGP, GDPD3, NOTCH1, MAPK12, SDK1, EMB, ACTA1, SH3D19, RAD9A, SLC8A1, MYRIP, ARNT, SOX9, ELN,
RIMS1, CTSB, CYP3A5, HAPLN1, S100A4, PLB1, ABCG1, SPP1, EYA2, PLG, ENPP2, CFD, GRIA3, MMP11, MSX1, PPP2R1A, P2RX4, POU2F1, ITM2A, CNTN1, ANXA2, TNF, FMR1, SRC, SP3,
RIPK1, PLP1, RECK, CXCL12, ST3GAL5, PDE8A, RAB27A, CCT5, PDRG1, UBE2C, COL9A3, KRT19, GALNT3, MYOD1, NRK, CD200, BCHE, S100A13, RAB27B, IL2RB, WIF1, AURKB, EREG
